Organism: Bos taurus
Source: Gene Ontology annotations
Aspect: biological process
Evidence codes: IBA biological aspect of ancestor; IEA electronic annotation; ISS sequence or structural similarity

Genes annotated directly (2):
- GMPPB: involved in, IEA; ISS; IBA
- MPI (mannose phosphate isomerase): involved in, IEA; IBA

Genes annotated directly: involved in, IEA (4):
GMPPA, LOC782057, PMM1, PMM2

GO term: GDP-mannose biosynthetic process
The chemical reactions and pathways resulting in the formation of GDP-mannose, a substance composed of mannose in glycosidic linkage with guanosine diphosphate.
Identifier: GO:0009298
Synonyms: GDP-mannose anabolism; GDP-mannose biosynthesis; GDP-mannose formation; GDP-mannose synthesis
Parent terms: is a nucleotide-sugar biosynthetic process; is a GDP-mannose metabolic process
